Organism: Homo sapiens
Source: miEAA, GO Annotations indirect mature

microRNAs (58):
hsa-miR-1249-5p, hsa-miR-1277-5p, hsa-miR-129-5p, hsa-miR-1321, hsa-miR-133a-3p, hsa-miR-143-3p, hsa-miR-149-3p, hsa-miR-190a-3p, hsa-miR-2115-3p, hsa-miR-214-5p, hsa-miR-223-5p, hsa-miR-24-3p, hsa-miR-26b-5p, hsa-miR-297, hsa-miR-329-3p, hsa-miR-361-5p, hsa-miR-362-3p, hsa-miR-3664-3p, hsa-miR-374a-3p, hsa-miR-3924, hsa-miR-3941, hsa-miR-4284, hsa-miR-4433a-3p, hsa-miR-4433b-3p, hsa-miR-4510,
hsa-miR-4708-5p, hsa-miR-4728-5p, hsa-miR-4739, hsa-miR-4756-5p, hsa-miR-4768-3p, hsa-miR-4770, hsa-miR-488-3p, hsa-miR-5011-5p, hsa-miR-510-5p, hsa-miR-511-3p, hsa-miR-512-5p, hsa-miR-567, hsa-miR-5681a, hsa-miR-5690, hsa-miR-603, hsa-miR-6088, hsa-miR-6127, hsa-miR-6129, hsa-miR-6130, hsa-miR-6133, hsa-miR-6514-3p, hsa-miR-6730-5p, hsa-miR-6785-5p, hsa-miR-6797-5p, hsa-miR-6811-3p,
hsa-miR-6821-5p, hsa-miR-6847-3p, hsa-miR-6867-5p, hsa-miR-6883-5p, hsa-miR-7106-5p, hsa-miR-766-5p, hsa-miR-7977, hsa-miR-8485

microRNA set: membrane repolarization during atrial cardiac muscle cell action potential (GO:0098914)
